Organism: Homo sapiens
Source: Harmonizome dataset NURSA Protein Complexes
Set type: protein complex
Association: protein-protein complex associations by identification of protein in complex recovered using IP-MS
Measurement: protein complex by immuno-precipitation followed by mass spectrometry

Genes (61):
- ACTG2 (actin gamma 2, smooth muscle)
- ANP32A (acidic nuclear phosphoprotein 32 family member A)
- ANP32B (acidic nuclear phosphoprotein 32 family member B)
- API5 (apoptosis inhibitor 5)
- ATP2B2 (ATPase plasma membrane Ca2+ transporting 2)
- CDC5L (cell division cycle 5 like)
- CNOT1 (CCR4-NOT transcription complex subunit 1)
- CRBN (cereblon)
- DCD (dermcidin)
- DDB1 (damage specific DNA binding protein 1)
- DDX17 (DEAD-box helicase 17)
- EIF4A1 (eukaryotic translation initiation factor 4A1)
- EME2 (essential meiotic structure-specific endonuclease subunit 2)
- FLNA (filamin A)
- GAPDH (glyceraldehyde-3-phosphate dehydrogenase)
- H2BC10 (H2B clustered histone 10)
- HNRNPU (heterogeneous nuclear ribonucleoprotein U)
- HSD17B4 (hydroxysteroid 17-beta dehydrogenase 4)
- HSP90AB1 (heat shock protein 90 alpha family class B member 1)
- HSPA1B (heat shock protein family A (Hsp70) member 1B)
- HSPA2 (heat shock protein family A (Hsp70) member 2)
- HSPA5 (heat shock protein family A (Hsp70) member 5)
- HSPA6 (heat shock protein family A (Hsp70) member 6)
- HSPA8 (heat shock protein family A (Hsp70) member 8)
- HSPB1 (heat shock protein family B (small) member 1)
- JAKMIP2 (janus kinase and microtubule interacting protein 2)
- LAMA5 (laminin subunit alpha 5)
- LMNA (lamin A/C)
- LYZ (lysozyme)
- MOCOS (molybdenum cofactor sulfurase)
- NBEAL2 (neurobeachin like 2)
- NUCLEOLIN (nucleolin multifunctional protein)
- NUMA1 (nuclear mitotic apparatus protein 1)
- PARP1 (poly(ADP-ribose) polymerase 1)
- PCBP2 (poly(rC) binding protein 2)
- PLOD2 (procollagen-lysine,2-oxoglutarate 5-dioxygenase 2)
- PTMS (parathymosin)
- RAD51 (RAD51 recombinase)
- RANGAP1 (Ran GTPase activating protein 1)
- RBBP7 (RB binding protein 7, chromatin remodeling factor)
- RCN1 (reticulocalbin 1)
- RELA (RELA proto-oncogene, NF-kB subunit)
- RIF1 (replication timing regulatory factor 1)
- RIPOR1 (RHO family interacting cell polarization regulator 1)
- RPL11 (ribosomal protein L11)
- RPS18 (ribosomal protein S18)
- RUVBL2 (RuvB like AAA ATPase 2)
- SET (SET nuclear proto-oncogene)
- SH3GL1 (SH3 domain containing GRB2 like 1, endophilin A2)
- TNXB (tenascin XB)
- TOP2A (DNA topoisomerase II alpha)
- TUBA1C (tubulin alpha 1c)
- TUBA3E (tubulin alpha 3e)
- TUBB (tubulin beta class I)
- TUBB2A (tubulin beta 2A class IIa)
- TUBB4B (tubulin beta 4B class IVb)
- TUBB6 (tubulin beta 6 class V)
- UBA52 (ubiquitin A-52 residue ribosomal protein fusion product 1)
- UBQLN4 (ubiquilin 4)
- VIM (vimentin)
- WDCP (WD repeat and coiled coil containing)

Gene set: BL7534 (NOTCH1)
